Organism: Drosophila melanogaster
Source: FlyEnrichr library GO Biological Process 2018
Set type: genes annotated to a Gene Ontology biological process

Genes (13):
- Alh (Alhambra)
- aos (argos)
- ap (apterous)
- drl (derailed)
- Egfr (Epidermal growth factor receptor)
- hth (homothorax)
- Socs36E (Suppressor of cytokine signaling at 36E)
- Syx1A (Syntaxin 1A)
- trx (trithorax)
- Ubx (Ultrabithorax)
- vg (vestigial)
- vn (vein)
- wds (will die slowly)

Set: haltere development (GO:0007482)
